positive regulation of inflammatory response to wounding (GO:0106016)
Mus musculus, miEAA, GO Annotations mature

microRNAs (1):
mmu-miR-21a-5p
